decreased protein localization to plasma membrane, with protein mislocalized to cytoplasm, during vegetative growth
Schizosaccharomyces pombe, PomBase single-locus phenotype annotations

A cell phenotype observed in the vegetative growth phase of the life cycle in which the localization of a protein to the plasma membrane is decreased, and some of the protein is present in the cytoplasm instead.

Identifier: FYPO:0004780
Synonyms: decreased protein localisation to plasma membrane, with protein mislocalised to cytoplasm, during vegetative growth; decreased protein localization in plasma membrane, with protein mislocalized to cytoplasm, during vegetative growth; reduced protein localization to plasma membrane, with protein mislocalized to cytoplasm, during vegetative growth
Parent terms: is a protein mislocalized to cytoplasm during vegetative growth; is a decreased protein localization to plasma membrane during vegetative growth

Genes whose perturbation gives this phenotype (8):
- duc1 (protein duc1): duc1+ (wild_type, Overexpression, microscopy) PMID:39239853; duc1delta (deletion, microscopy) PMID:39239853
- gtr1 (Gtr1/RagA G protein Gtr1): gtr1delta (deletion, microscopy) PMID:29199950
- iml1 (GATOR1-SEACIT GTPase activating complex subunit Iml1): iml1delta (deletion, microscopy) PMID:29199950
- its3 (1-phosphatidylinositol-4-phosphate 5-kinase): its3-1 (amino_acid_mutation, Not assayed or wild type, microscopy) PMID:39239853; its3-1 (amino_acid_mutation, Not assayed or wild type, microscopy) PMID:41844616
- ksg1 (serine/threonine protein kinase Ksg1): ksg1-3 (partial_amino_acid_deletion, Not assayed or wild type, microscopy) PMID:34534388
- mid1 (anillin-related medial ring protein Mid1): mid1-helix*-NLS*-Cter (amino_acid_deletion_and_mutation, Overexpression, Other) PMID:15572668; mid1-3A (amino_acid_mutation, Not assayed or wild type, microscopy) PMID:30853434
- opy1 (protein opy1): opy1+ (wild_type, Overexpression, microscopy) PMID:39239853
- spo9 (ER farnesyl pyrophosphate synthetase Erg20): spo9delta (deletion, microscopy) PMID:17596513
